# EBF3 (EBF transcription factor 3) (part 4 of 4)

Organism: Homo sapiens
Source: UniBind robust binding sites
Method: ChIP-seq peaks with a well-placed motif match, within 1000 bases of a transcription start site; from most of the collection's experiments

Genes with a site, most supported first, continued:
FLJ38576, ENSG00000249378, ENSG00000289879, FRG1, FRG1-DT, SLC9A3-OT1, ENSG00000225138, ZDHHC11, BRD9, LOC124900931, AC116351.2, ENSG00000279908, ENSG00000271119, ENSG00000291055, MED10, ENSG00000287031, TENT4A, LINC02236, MTRR, FASTKD3, LINC02226, MIR4458HG, AC091965.1, LOC100419318, ENSG00000248537,
ENSG00000279698, ENSG00000278874, CCT5, ATPSCKMT, CMBL, MARCHF6, MARCHF6-DT, ROPN1L, ENSG00000250600, DAP, DAP-DT, DNAH5, TRIO, OTULINL, OTULIN, OTULIN-DT, ANKH, ENSG00000272057, MARK2P5, FBXL7, ZNF622, ENSG00000289112, RETREG1, AC022113.1, AC026785.3,
PURPL, C5orf22, DROSHA, PDZD2, RPL5P14, MTMR12, ZFR, SUB1, TARS1, ENSG00000249572, AMACR, ENSG00000289791, AC025754.1, RAD1, BRIX1, UGT3A2, NADK2, CPLANE1, CPLANE1-AS1, LIFR, LIFR-AS1, ENSG00000250629, OSMR, ENSG00000249740, TTC33,
PRKAA1, ENSG00000288911, RPL37, PLCXD3, RIMOC1, FBXO4, CCDC152, AC008875.1, ZBTB35, HMGCS1, TMEM267, AC114956.3, C5orf34, AC114956.1, EMB, PARP8, ENSG00000289056, AC008808.1, LINC02106, LINC02118, PELO, ITGA1, PELO-AS1, CDC20B, MIR449C,
CCNO, CCNO-DT, PLPP1, SLC38A9, IL6ST, IL6ST-DT, ENSG00000248727, SETD9, MIER3, GPBP1, ENSG00000289152, RAB3C, ENSG00000248475, PDE4D, DEPDC1B, SMIM15, ENSG00000251279, ZSWIM6, ENSG00000288936, DIMT1, IPO11, SREK1IP1, CWC27, NLN, SGTB,
MAST4, TILRLS, PIK3R1, AC010280.1, AC093248.1, ENSG00000249352, AC093523.1, SLC30A5, CENPH, ENSG00000280187, KGD4, CDK7, AK6, RAD17, TAF9, OCLN, GTF2H2C, ENSG00000249981, ENSG00000250387, BDP1, MCCC2, MAP1B, ENSG00000285804, MRPS27, TNPO1,
ENSG00000249085, ARHGEF28, LINC01332, ENC1, NSA2, GFM2, CERT1, POLK, ANKDD1B, POC5, RNA5SP186, IQGAP2, AGGF1, ENSG00000285000, WDR41, AC108482.1, SCAMP1, SCAMP1-AS1, LHFPL2, ENSG00000250330, JMY, TENT2, MTX3, ENSG00000251675, SERINC5,
ENSG00000288741, ZFYVE16, ENSG00000289317, FAM151B, FAM151B-DT, SKP1P5, ENSG00000248794, ZCCHC9, CKMT2-AS1, SSBP2, ATG10, ENSG00000251374, COX7C, RASA1, MEF2C-AS2, MEF2C, MEF2C-AS1, CETN3, CETN3-AS1, POLR3G, MBLAC2, LYSMD3, ADGRV1, AC123595.1, AC123595.2,
LUCAT1, AC026780.2, ENSG00000248528, ENSG00000251361, AC026408.1, NR2F1, MIR2277, ENSG00000287180, ARB2A, ARB2A-DT, ARSK, SKIC3, GLRX, GGCTP1, AC099509.2, PCSK1, ERAP2, LNPEP, AC009126.1, LIX1, RIOK2, AC008883.3, AC008522.1, CHD1, LOC100289230,
PAM, GIN1, PPIP5K2, PDZPH1P, NUDT12, AC024587.2, FER, PJA2, ENSG00000271849, SLC25A46, TSLP, WDR36, AC008572.1, ENSG00000224032, SNORA13, EPB41L4A-DT, APC, SRP19, DCP2, MCC, YTHDC2, TRIM36, PGGT1B, AC008494.3, CCDC112,
FEM1C, TMED7, TMED7-TICAM2, CDO1, ATG12, AP3S1, LVRN, COMMD10, ENSG00000271918, SEMA6A, SEMA6A-AS2, LOC124900192, DTWD2, DMXL1, ENSG00000249494, TNFAIP8, HSD17B4, SRFBP1, PPIC, ENSG00000249996, LINC02240, AC116362.2, PHAX, LMNB1, LMNB1-DT,
AC011416.3, MEGF10, MEGF10-DT, PRRC1, ISOC1, HINT1, LYRM7, CDC42SE2, RAPGEF6, FNIP1, ENSG00000273217, ENSG00000279584, ACSL6, ENSG00000231585, ENSG00000281938, SLC22A4, SLC22A5, MIR3936HG, LINC02863, IRF1, RAD50, SEPTIN8, SOWAHA, SHROOM1, GDF9,
UQCRQ, AFF4, AFF4-DT, ENSG00000280104, WSPAR, VDAC1, AC008608.2, PPP2CA, MIR3661, ENSG00000270177, ENSG00000272772, XTBD1, JADE2, SAR1B, CAMLG, C5orf24, TXNDC15, PITX1-AS1, TGFBI, SMAD5, ENSG00000275646, KLHL3, HNRNPA0, PKD2L2, ENSG00000250159,
GFRA3, CDC25C, ENSG00000120709, KDM3B, REEP2, ENSG00000289267, ETF1, ENSG00000289155, HSPA9, ENSG00000280987, SNHG4, PAIP2, SLC23A1, SPATA24, DNAJC18, ENSG00000249689, UBE2D2, NRG2, PURA, LOC124900193, ENSG00000254363, CYSTM1, SRA1, APBB3, SLC35A4,
MIR6831, TMCO6, WDR55, HARS2, HARS1, PCDHA8, PCDHAC1, PCDHAC2, AC010223.1, ENSG00000288892, PCDHB16, ENSG00000279068, PCDHB14, ENSG00000279983, PCDHGB7, PCDHGC4, DIAPH1, DIAPH1-AS1, ENSG00000228737, ARAP3, ENSG00000289478, ENSG00000287726, DELE1, PCDH12, RNF14,
NDFIP1, LINC01844, FGF1, ARHGAP26, NR3C1, LARS1, RBM27, RBM27-POU4F3, AC011396.1, PPP2R2B, DPYSL3, FBXO38, ENSG00000247199, ADRB2, ABLIM3, AFAP1L1, CSNK1A1, ARHGEF37, SLC26A2, HMGXB3, TIGD6, CSF1R, CAMK2A, TCOF1, NDST1,
SYNPO, ENSG00000253852, MYOZ3, ENSG00000250309, DCTN4, SMIM3, ZNF300, GPX3, TNIP1, ENSG00000289970, CCDC69, GM2A, SLC36A1, SPARC, G3BP1, ATOX1, GLRA1, MFAP3, FAM114A2, GALNT10, SAP30L, SAP30L-AS1, HAND1, AC026688.2, MIR3141,
LARP1, NIPAL4, ENSG00000285868, ADAM19, CLINT1, EBF1, LINC02202, ENSG00000279204, UBLCP1, ENSG00000288764, PWWP2A, ZBED8, CCNG1, ENSG00000254186, MAT2B, AC008708.1, AC011369.1, RARS1, FBLL1, PANK3, AC011389.2, SPDL1, KCNIP1, KCNIP1-AS1, GABRP,
NPM1, MIR3912, FBXW11, ENSG00000288799, STK10, UBTD2, LOC105377727, NEURL1B, ENSG00000253445, DUSP1, LOC105377730, ERGIC1, RPL26L1, RPL26L1-AS1, ATP6V0E1, BNIP1, ENSG00000253172, LINC01484, LOC107986482, ENSG00000251670, MIR4634, CPLX2, OR1X1P, KIAA1191, FAF2,
RNF44, SNCB, EIF4E1B, TSPAN17, AC113391.2, UNC5A, UIMC1, RAB24, PRELID1, MXD3, GRK6, PRR7, ENSG00000246334, ENSG00000279821, RMND5B, NHP2, ENSG00000289726, CLK4, ZFP2, ZNF454, ZNF879, RUFY1, HNRNPH1, CANX, HMGB3P22,
MAML1, MRNIP, MRNIP-DT, RNF130, MAPK9-DT, LINC00847, HEIH, ZFP62, LINC01962, TRIM41, MIR4638, RACK1, SNORD95, TRIM52, ENSG00000248275, DUSP22, ENSG00000287265, EXOC2, GMDS, GMDS-DT, LINC01600, LINC02521, SERPINB6, LINC01011, NQO2,
NQO2-AS1, RIPK1, BPHL, TUBB2BP1, LINC02525, TUBB2B, ENSG00000288840, PSMG4, AL445309.1, AL138831.2, ENSG00000288904, ECI2, ECI2-DT, AL136309.4, LYRM4-AS1, AL031123.5, SSR1, ENSG00000230570, TXNDC5, BLOC1S5, BLOC1S5-TXNDC5, LOC105374910, SLC35B3, ENSG00000285219, GCNT2,
PAK1IP1, C6orf52, TMEM14C, TMEM14B, TMEM14B-DT, ENSG00000272162, MAK, SYCP2L, SMIM13, AL139807.1, NEDD9, TMEM170B, PHACTR1, ENSG00000145979, ENSG00000289257, GFOD1, ENSG00000237786, SIRT5, NOL7, ENSG00000261071, RANBP9, RNF182, AL022396.1, ENSG00000285639, DTNBP1,
ENSG00000232947, RNU6-1114P, FAM8A1, ENSG00000286885, NUP153, KIF13A, DEK, LNC-LBCS, MBOAT1, ENSG00000227803, CDKAL1, AL031767.2, NGRNP4, MRS2, ALDH5A1, KIAA0319, TDP2, ACOT13, C6orf62, ENSG00000288851, GMNN, RIPOR2, CARMIL1, TRIM38, H4C2,
H2BC4, ENSG00000291336, H2BC5, H1-4, ENSG00000289117, ENSG00000291338, H2BC6, ENSG00000283064, H4C5, H3C6, H2BC9, H3C7, H2AC10P, H2BC10, ENSG00000290789, BTN3A1, BTN3A3, BTN2A1, BTN1A1, RNU6-502P, HCG11, LOC105374988, ABT1, LINC00240, GUSBP2,
ENSG00000287966, H4C9, ENSG00000290032, H2BC12, MIR3143, H2AC12, ZNF184, AL021918.5, AL021918.3, LINC01012, GPR89P, H4C11, H4C12, H2BC15, H2AC15, H2BC16P, H2AC16, H3C11, H3C12, ZNF165, AL121944.1, ENSG00000291008, ZKSCAN8, ZSCAN26, ENSG00000276302,
PGBD1, ENSG00000273712, ZSCAN31, ZSCAN12, ENSG00000231162, ENSG00000286819, Z98745.2, SCAND3, SCAND3-AS1, ENSG00000287279, LINC00533, ENSG00000225173, ENSG00000224157, TRIM27, GABBR1, HLA-A, ENSG00000227766, POLR1H, POLR1HASP, ENSG00000278773, PPP1R11, TRIM26, HLA-L, TRIM39, HCG18,
ENSG00000270604, RPP21, GNL1, ABCF1, C6orf136, PPP1R18, FLOT1, ENSG00000272273, GTF2H4, ENSG00000288473, VARS2, PSORS1C1, HCG27, AL662844.4, HLA-C, ENSG00000288813, DDX39B, DDX39B-AS1, SNORD84, NFKBIL1, ATP6V1G2, ATP6V1G2-DDX39B, TNF, APOM, BAG6,
C6orf47, CSNK2B, GPANK1, ENSG00000263020, LY6G5C, MIR4646, DDAH2, CLIC1, VARS1, LSM2, HSPA1A, HSPA1L, ENSG00000289637, HSPA1B, ENSG00000289829, ENSG00000285565, NEU1, C2, EHMT2, WHR1, DXO, TNXB, PRRT1, PPT2, PPT2-EGFL8,
LOC100507547, ENSG00000285085, RNF5, AGPAT1, AGER, GPSM3, LINC03219, ENSG00000289559, BRD2, AL645941.1, COL11A2, MIR219A1, RING1, ENSG00000288751, HCG25, ENSG00000289975, B3GALT4, RGL2, ENSG00000289100, TAPBP, PHF1, BAK1, ITPR3, UQCC2, IP6K3,
LEMD2, GRM4, HMGA1, ENSG00000288879, MIR6835, NUDT3, ILRUN, ILRUN-AS1, SNRPC, TAF11, ANKS1A, TCP11, FKBP5, MAPK14, BRPF3, ENSG00000246982, PNPLA1, STK38, CDKN1A, DINOL, PPIL1, MTCH1, RNF8, CMTR1, CCDC167,
ENSG00000204110, MDGA1, ZFAND3, ZFAND3-DT, SAYSD1, KIF6, LRFN2, OARD1, FOXP4, FOXP4-AS1, TFEB, USP49, BYSL, MED20, ENSG00000288721, CCND3, ENSG00000223946, GUCA1A, GUCA1B, UBR2, TBCC, RPL7L1, CUL7, PTK7, SRF,
TTBK1, ZNF318, ENSG00000287055, ABCC10, TJAP1, POLR1C, LRRC73, XPO5, POLH, MAD2L1BP, GTPBP2, VEGFA, LINC01512, LOC124901321, SLC29A1, SLC35B2, AARS2, SPATS1, SUPT3H, CD2AP, ENSG00000270761, LOC124900230, MCM3, EFHC1, PAQR8,
TRAM2, TRAM2-AS1, CILK1, FBXO9, ELOVL5, GCLC, LRRC1, LRRC1-DT, DST, BEND6, KIAA1586, RAB23, PRIM2, LGSN, PHF3, ENSG00000230910, LMBRD1, COL19A1, FAM135A, FAM135A-AS1, SDHAF4, SMAP1, LOC124901508, OGFRL1, RIMS1,
KHDC1, KHDC1-AS1, ENSG00000243501, CGAS, EEF1A1, COX7A2, SENP6, MYO6, IRAK1BP1, HMGN3, LCA5, AL391840.3, SH3BGRL2, ENSG00000235357, ELOVL4, LOC124901351, TPBG, ENSG00000286875, UBE3D, PGM3, RWDD2A, ME1, PRSS35, SNAP91, RIPPLY2,
AL139232.1, CEP162, SNX14, SYNCRIP, ENSG00000271793, SNHG5, ENSG00000220831, HTR1E, ZNF292, ENSG00000111850, ENSG00000213204, CFAP206, SLC35A1, ORC3, RARS2, AKIRIN2, LOC124901528, PNRC1, CASP8AP2, GJA10, MAP3K7, MANEA, MANEA-DT, FUT9-DT, UFL1,
ENSG00000233797, GPR63, NDUFAF4, MIR2113HG, POU3F2, ENSG00000289501, FBXL4, COQ3, PNISR, ENSG00000228506, TSTD3P, ASCC3, ENSG00000260000, LIN28B, LIN28B-AS1, POPDC1, POPDC1-AS1, ATG5, RTN4IP1, QRSL1, CD24, MTRES1, OSTM1, ENSG00000279398, SNX3,
ENSG00000286562, ARMC2, SESN1, CEP57L1, CD164, AL359711.2, FIG4, AK9, GPR6, WASF1, CDC40, SLC22A16, CDK19, GTF3C6, SLC60A2, SLC60A2-DT, REV3L, TRAF3IP2-AS1, TRAF3IP2, FYN, FYN-DT, FCF1P10, SOCS5P5, HDAC2, ENSG00000228624,
RNA5SP213, AL050331.2, DSE, TRAPPC3L, RSPH4A, ZUP1, KPNA5, GOPC, NUS1, ENSG00000289372, ENSG00000225549, MCM9, AL137009.1, FAM184A, MAN1A1, AL078600.1, TBC1D32, NCOA7, HINT3, TRMT11, CENPW, YAP1P3, RNF146, ECHDC1, STX7,
RPS12, SLC18B1, TBPL1, LOC128092253, SGK1, AHI1, AHI1-DT, PDE7B, MTFR2, MAP7, MAP3K5, PEX7, IL20RA, TNFAIP3, REPS1, ABRACL, AL023584.1, HIVEP2, ENSG00000232618, AIG1, ENSG00000229017, PEX3, ADAT2, RNA5SP221, FUCA2,
PHACTR2, SF3B5, UTRN, EPM2A, AL023806.1, FBXO30, EPM2A-DT, SHPRH, AL138916.1, STXBP5-AS1, PPIL4, GINM1, KATNA1, LATS1, LOC645967, PCMT1, LRP11, ULBP2, MTHFD1L, AL133260.2, AKAP12, DCPH1, RMND1, SYNE1-AS1, SYNE1,
FBXO5, AL080276.2, SCAF8, CLDN20, TFB1M, ARID1B, ENSG00000218596, TMEM242, ENSG00000271040, TMEM181, DYNLT1, LINC02901, RSPH3, TAGAP-AS1, ENSG00000226032, SOD2, WTAP, MRPL18, TCP1, PNLDC1, MAS1, IGF2R, LPAL2, LOC112267969, LOC102724087,
MAP3K4, MAP3K4-AS1, AGPAT4, PACRG, PRKN, PACRG-AS3, DKFZp451B082, ENSG00000270419, AL133538.1, PRR18, LOC107986669, SFT2D1, LOC100289495, RPS6KA2-IT1, RPS6KA2, RNASET2, ENSG00000249141, CEP43, LINC02538, ENSG00000287594, ENSG00000146521, AL009178.3, ENSG00000235994, LOC101929460, WDR27,
C6orf120, ENSG00000285733, ERMARD, DYNLT2, LINC00574, FAM120B, DLL1, TBP, LINC03014, LINC03015, AC093627.7, LOC105375118, DNAAF5, GET4, COX19, AC073957.1, GPR146, GPER1, ZFAND2A, ZFAND2A-DT, MICALL2, TMEM184A, PSMG3, PSMG3-AS1, ELFN1,
MAD1L1, SNX8, EIF3B, ENSG00000230914, CHST12, LFNG, BRAT1, IQCE, TTYH3, AC072054.1, AC092428.1, AP5Z1, RNF216P1, RBAK, RBAK-RBAKDN, RBAKDN, WIPI2, TNRC18, AC092171.4, FBXL18, ACTB, RNF216-IT1, RNF216, OCM, CCZ1,
AIMP2, PMS2, SNORA80D, EIF2AK1, USP42, CYTH3, DAGLB, KDELR2, GRID2IP, ZDHHC4, INTS15, ZNF853, ZNF12, ENSG00000290835, CCZ1B, RPA3, UMAD1, ENSG00000283549, RNU6-534P, ICA1, NXPH1, ENSG00000271526, AC004879.1, COXFA4, AC007029.1,
TMEM106B, AC011891.2, ARL4A, ETV1, AC006150.1, CRPPA, LOC317727, ANKMY2, BZW2, TSPAN13, SNX13, ENSG00000279048, HDAC9, POLR1F, ITGB8, SP4, ENSG00000290069, HYCC1, NUP42, AC005082.1, AC005082.2, GPNMB, CCDC126, GSDME, OSBPL3,
CYCS, MIR148A, AC010719.1, SNX10, LINC02981, TAX1BP1, TAX1BP1-AS1, AC004549.1, CREB5, ENSG00000225264, DPY19L2P3, PLEKHA8, ENSG00000196295, ENSG00000281039, GARS1, MINDY4, NEUROD6, AC018637.1, AVL9, LSM5, ENSG00000237004, RP9P, FKBP9, NT5C3A, BBS9,
ENSG00000228015, AC008080.3, AC007350.1, DPY19L1, DPY19L2P1, TBX20, ENSG00000289335, AC007652.2, HERPUD2, HERPUD2-AS1, LINC03013, EEPD1, MATCAP2, ANLN, AOAH-IT1, AC007349.2, ELMO1, EPDR1, STARD3NL, TRGJ2, TRGV9, TRGV7, TRGV1, VPS41, YAE1-DT,
YAE1, ENSG00000106540, RALA, AC004837.4, AC004837.2, ENSG00000188185, ENSG00000237251, MPLKIP, SUGCT, INHBA, ENSG00000290065, C7orf25, PSMA2, MRPL32, ENSG00000256646, COA1, ENSG00000229497, POLR2J4, ENSG00000273432, ENSG00000290872, DBNL, ENSG00000288746, POLD2, GCK, YKT6,
TMED4, AC004938.2, OGDH, PPIA, PURB, AC004854.2, CCM2, NACAD, FASTKD4, SEPTIN7P2, ENSG00000291208, TNS3, HUS1, UPP1, DDC, RNF138P2, ENSG00000288525, SEC61G, SEC61G-DT, ENSG00000218586, EGFR, ENSG00000280890, LANCL2, VOPP1, ENSG00000223475,
ZNF713, MRPS17, PHKG1, CHCHD2, ENSG00000230191, LOC101928401, ENSG00000286456, ZNF107, ERV3-1, ENSG00000289108, ENSG00000282381, CCT6P1, LINC03006, CCT6A2P, ENSG00000272693, GUSB, ASL, TPST1, LINC00174, LINC03011, RABGEF1P1, ENSG00000289015, RABGEF1, AC027644.3, ENSG00000289177,
GTF2IRD1P1, SBDS, TYW1, ENSG00000291153, PMS2P4, AC069280.2, AUTS2, CT66, TYW1B, SBDSP1, POM121, AC211476.2, PMS2P7, STAG3L3, BAZ1B, BCL7B, TBL2, BUD23, DNAJC30, STX1A, CLDN4, ELN, LIMK1, EIF4H, RFC2,
GTF2IRD1, AC211433.2, GTF2I, ENSG00000277072, ENSG00000289346, ENSG00000290833, RCC1L, GTF2IRD2B, ENSG00000242073, POM121C, PMS2P3, HIP1, RHBDD2, POR, MIR4651, STYXL1, MDH2, ENSG00000290729, SRRM3, ENSG00000289059, YWHAG, LINC03009, CCDC146, ENSG00000214439, ENSG00000291121,
PTPN12, RSBN1L, APTR, PHTF2, TMEM60, ENSG00000281008, MAGI2, MAGI2-AS3, CACNA2D1, PCLO, SEMA3A, GRM3, ELAPOR2, TMEM243, CROT, TP53TG1, ENSG00000273623, ENSG00000276185, RUNDC3B, DBF4, SLC25A40, ADAM22, AC003991.1, STEAP1, STEAP2,
STEAP2-AS1, FZD1, MTERF1, LOC112267986, CYP51A1, CYP51A1-AS1, LRRD1, GATAD1, TMBIM7P, FAM133B, SAMD9, VPS50, TFPI2, ENSG00000234695, GNG11, PON2, ENSG00000231170, DYNC1I1, SLC25A13, SEM1, DLX6, SDHAF3, LMTK2, TMEM130, TRRAP,
ARPC1A, ENSG00000284292, LOC105375421, ARPC1B, PDAP1, BUD31, PTCD1, CPSF4, ATP5MF, ATP5MF-PTCD1, ZNF394, ZKSCAN5, ZBED8L, ZNF655, ENSG00000272647, ZSCAN25, TRIM4, GJC3, AC004522.3, AZGP1P1, ZKSCAN1, ZSCAN21, MCM7, TAF6, CNPY4,
MBLAC1, AC073842.2, AC073842.1, PMS2P1, ENSG00000272752, ENSG00000290682, ZCWPW1, MEPCE, PPP1R35, PPP1R35-AS1, TSC22D4, ENSG00000289760, AGFG2, PCOLCE, MOSPD3, TFR2, ACTL6B, GNB2, GIGYF1, POP7, EPO, ZAN, EPHB4, SLC12A9, SLC12A9-AS1,
SRRT, UFSP1, AP1S1, NAT16, PLOD3, ZNHIT1, FIS1, AZGP1P2, LNCPRESS1, ENSG00000232445, IFT22, MYL10, CUX1, ENSG00000279724, SH2B2, PRKRIP1, ENSG00000290830, ORAI2, AC073517.1, ALKBH4, LRWD1, MIR5090, POLR2J, POLR2J3-UPK3BL2, POLR2J3,
FAM185A, AC105052.5, FBXL13, ARMC10, DPY19L2P2, DNAJC2, PSMC2, ORC5, ENSG00000228393, SRPK2, PUS7, ATXN7L1, SYPL1, NAMPT, NAMPT-AS1, CCDC71L, PIK3CG, PRKAR2B, ENSG00000243193, HBP1, GPR22, COG5, CBLL1, CBLL1-AS1, LAMB1,
PNPLA8, DNAJB9, THAP5, ENSG00000226965, RNA5SP237, IFRD1, TMEM168, GPR85, SMIM30, ENSG00000289630, ENSG00000004866, ST7-OT4, ST7-AS1, ENSG00000273571, ENSG00000273596, ENSG00000288635, ENSG00000287829, ST7-AS2, ENSG00000275054, ANKRD7, LINC02476, TSPAN12, FAM3C, NDUFA5, ASB15,
POT1, ENSG00000224897, ARF5, SND1, ENSG00000240790, ENSG00000240579, MIR129-1, RBM28, RNU7-27P, METTL2B, ENSG00000273270, CALU, CCDC136, KCP, IRF5, TNPO3, TPI1P2, TSPAN33, AC011005.4, AHCYL2, STRIP2, SMKR1, NRF1, AC078846.1, MIR182,
LOC105375501, ENSG00000290319, ZC3HC1, KLHDC10, TMEM209, SSMEM1, CPA4, CPA1, COPG2, AC234644.2, LINC-PINT, MKLN1, CHCHD3, RNU6-92P, EXOC4, LRGUK, SLC35B4, ENSG00000273297, AKR1B1, BPGM, AGBL3, CYREN, AC083862.3, WDR91, CNOT4,
NUP205, STMP1, MTPN, PTN, CREB3L2, TRIM24, ZC3HAV1, IFT56, UBN2, LUC7L2, FMC1, FMC1-LUC7L2, AC083880.1, TBXAS1, HIPK2, KDM7A, KDM7A-DT, RNU1-58P, SLC37A3, DENND2A, ENSG00000285904, AGK, AGK-DT, TRBV8-1, TRBV6-4,
ENSG00000239944, TRBV5-7, TRBV12-4, TRBV23-1, EPHB6, GSTK1, CASP2, ENSG00000231840, FAM131B, ENSG00000272619, FAM131B-AS2, TCAF1, TPK1, CNTNAP2, RNY1, GHET1, ZNF786, ZNF398, ZNF425, RN7SL521P, ZNF282, ZNF212, ZNF783, ZNF746, KRABD3,
SSPOP, ZNF862, ATP6V0E2, ATP6V0E2-AS1, ACTR3C, LRRC61, ENSG00000188707, REPIN1, ZNF775, LOC728743, KCNH2, ABCB8, ASIC3, CDK5, SLC4A2, LOC128092247, FASTK, AGAP3, ABCF2, ABCF2-H2BK1, NUB1, WDR86, RHEB, PRKAG2, ENSG00000290095,
ENSG00000239911, GALNT11, ACTR3B, ENSG00000289146, ENSG00000236408, HTR5A, LOC105375594, CNPY1, LMBR1, AC006357.1, ENSG00000233038, PTPRN2, ESYT2, DYNC2I1, AC004863.1, ENSG00000288985, TDRP, ARHGEF10, KBTBD11-OT1, MCPH1, MCPH1-DT, ANGPT2, AGPAT5, ENSG00000249898, GS1-24F4.2,
XKR5, DEFB1, FAM66B, PRAG1, ENSG00000289622, AC087269.3, CLDN23, MFHAS1, ERI1, TNKS, MSRA, ENSG00000260093, AC034111.2, PRSS51, RP1L1, AF131215.2, MTMR9, AF131216.4, AF131216.5, ENSG00000269954, GATA4, NEIL2, FDFT1, AC069185.1, CTSB,
ENSG00000255052, FAM86B1, AC145124.1, FAM86B2, LONRF1, TRMT9B, AC106845.1, DLC1, C8orf48, TUSC3, MICU3, ENSG00000289225, VPS37A, CNOT7, MTMR7, SLC7A2, PDGFRL, AP006248.6, MTUS1, MTUS1-DT, FGL1, PCM1, PSD3, CSGALNACT1, RPL30P9,
DMTN, PHYHIP, PPP3CC, AC037459.4, SORBS3, PDLIM2, ENSG00000248235, CCAR2, BIN3, LOC105379321, RHOBTB2, RHOBTB2-AS1, TNFRSF10B, TNFRSF10B-AS1, CHMP7, R3HCC1, LOXL2-AS1, LOC105379327, SLC25A37, NKX3-1, NEFM, DOCK5, ENSG00000287185, KCTD9, ENSG00000253100,
STMN4, TRIM35, PTK2B, CLU, MIR6843, ENSG00000253560, CCDC25, RNU6-1276P, ESCO2, PBK, LOC100130612, FBXO16, EXTL3, INTS9, HMBOX1, DUSP4, AC084262.1, LOC107986935, LOC101929470, GTF2E2, GSR, UBXN8, PPP2CB, TEX15, WRN,
PURG, POFUT3, MAK16, RNF122, DUSP26, ENSG00000286693, LOC124902062, AC124067.1, ERLIN2, LOC102723701, ENSG00000233170, PLPBP, BRF2, EIF4EBP1, ASH2L, BAG4, LSM1, LETM2, AC087623.3, ENSG00000239218, LINC03042, PLEKHA2, GINS4, GPAT4, ENSG00000253133,
NKX6-3, ENSG00000289921, ANK1, ENSG00000271938, ENSG00000289603, AP3M2, VDAC3, ENSG00000254131, SLC20A2, SMIM19, FNTA, ENSG00000248347, ENSG00000253817, SPIDR, ENSG00000253330, MCM4, UBE2V2, ENSG00000233858, SNAI2, ENSG00000288761, SNTG1, ENSG00000289095, RB1CC1, ENSG00000288818, ATP6V1H,
RGS20, TCEA1, LYPLA1, TGS1, TMEM68, SNORA1B, RPS20, SNORD54, ENSG00000253603, BPNT2, UBXN2B, SDCBP, NSMAF, AC105150.1, CHD7, CLVS1, ASPH, MIR4470, GGH, YTHDF3, ENSG00000270673, AC069133.1, CYP7B1, AC104232.3, MTFR1,
AC084082.1, CRH, MYBL1, MCMDC2, ENSG00000245910, CSPP1, TRAM1, LACTB2-AS1, EYA1, TERF1, RPL7, STAU2, AC087627.1, GDAP1, AC103952.1, HNF4G, ENSG00000276673, PEX2, ENSG00000288756, PKIA-AS1, PKIA, AC068700.1, ZC2HC1A, ENSG00000286675, IL7,
ENSG00000285744, STMN2, HEY1, LINC01607, MIR5708, RPS5P5, ENSG00000260317, RN7SL107P, AC012533.1, PAG1, LOC105375924, SNX16, LINC02235, E2F5, ENSG00000260493, AC011773.1, RBIS, WWP1, RMDN1, CPNE3, NBN, NECAB1, TMEM64, C8orf88, OTUD6B,
OTUD6B-AS1, LRRC69, TRIQK, AC016885.2, RBM12B, RBM12B-DT, RBM12B-AS1, PDP1, MIR378D2HG, MIR378D2, GEM, DPY19L4, NDUFAF6, CCNE2, PLEKHF2, CFAP418, CFAP418-AS1, MTERF3, PTDSS1, SDC2, POP1, RIDA, ENSG00000253912, FBXO43, RNF19A,
AP000424.2, ANKRD46, SNX31, YWHAZ, SLEAR, ENSG00000253395, ZNF706, LOC124901995, RRM2B, ENSG00000246263, UBR5, ENSG00000253633, ENSG00000250684, ENSG00000253669, AZIN1, ENSG00000253320, ENSG00000289653, ATP6V1C1, AP003550.1, LOC105369147, AC025370.1, FZD6, CTHRC1, DCAF13, ENSG00000253477,
EIF3E, TMEM74, NUDCD1, ENY2, PKHD1L1, EBAG9, EBAG9UORF, SYBU, AC055788.1, EIF3H, UTP23, RAD21, RAD21-AS1, TAF2, AP005717.2, DSCC1, DEPTOR, ENSG00000245330, MTBP, MRPL13, AC016405.2, TBC1D31, ZHX1, ATAD2, FER1L6-AS1,
NDUFB9, TATDN1, MTSS1, ZNF572, SQLE, SQLE-DT, WASHC5-AS1, NSMCE2, WASHC5, TRIB1, ENSG00000253438, CASC8, MYC, CASC11, PVT1, MIR1204, ENSG00000278324, MIR1206, MIR1207, CYRIB, ENSG00000253720, EFR3A, DNAAF11, NDRG1, ZFAT,
AC083843.2, ENSG00000289405, LOC101927845, KHDRBS3, ENSG00000253288, KCNK9, PTK2, DENND3, DENND3-AS1, SLC45A4, GPR20, ENSG00000289263, PTP4A3, TSNARE1, LOC101928087, ENSG00000289411, LY6K, THEM6, LNCOC1, AC108002.1, LYNX1, LYNX1-SLURP2, LY6E, ENSG00000247317, ENSG00000250115,
MINCR, ZNF696, ENSG00000272172, TOP1MT, MAFA, ZC3H3, RN7SKP175, AC067930.8, MROH6, ENSG00000255050, PYCR3, GFUS, ZNF623, SCRIB, PUF60, ENSG00000287222, PLEC, ENSG00000204791, EXOSC4, AC109322.1, ENSG00000290230, GPAA1, HGH1, MROH1, HSF1,
BOP1, SCRT1, FBXL6, SLC52A2, ADCK5, VPS28, PPP1R16A, LRRC24, ENSG00000290885, ZNF34, ZNF517, ZNF7, COMMD5, ZNF250, ZNF252P-AS1, ZNF252P, PGM5P3-AS1, ENSG00000284986, KANK1, LOC124902108, SMARCA2, PUM3, ENSG00000289552, ENSG00000232104, SLC1A1,
PLPP6, CDC37L1, CDC37L1-DT, AK3, AL353151.2, JAK2, PLGRKT, PDCD1LG2, RIC1, INCR1, UHRF2, ENSG00000233367, GLDC, MAHAC, LINC02851, KDM4C, AL161443.1, ENSG00000288042, LURAP1L-AS1, AL162386.2, ENSG00000288876, ZDHHC21, FREM1, ENSG00000215237, ENSG00000291185,
TTC39B, SNAPC3, PSIP1, CNTLN, SAXO1, RRAGA, HAUS6, DENND4C, ACER2, ENSG00000231909, AL591222.1, FOCAD, AL353732.1, MTAP, ENSG00000264545, TUSC1, CAAP1, IFT74, IFT74-AS1, TEK, C9orf72, LINGO2, AL162388.2, RIGI, TZMP1,
NDUFB6, TMEM215, DNAJA1, B4GALT1, B4GALT1-AS1, SUGT1P1, ANKRD18B, PTENP1, PTENP1-AS, UBAP2, RN7SKP114, ENSG00000288949, DCAF12, UBAP1, NUDT2, KIF24, MYORG, ENHO, CNTFR-AS1, RPP25L, SIGMAR1, GALT, ENSG00000258728, IL11RA, LOC730098,
AL162231.2, ENSG00000261215, DNAJB5, DNAJB5-DT, VCP, PIGO, PIGO-AS1, STOML2, ATOSB, UNC13B, RUSC2, LOC101926948, CCDC107, RMRP, CREB3, TLN1, MIR6853, GBA2, RGP1, AL133410.2, NPR2, GLIPR2, CLTA, GNE, RNF38,
MELK, AL512604.3, EBLN3P, GRHPR, ZBTB5, TRMT10B, EXOSC3, DCAF10, SLC25A51, SHB, ENSG00000255872, ALDH1B1, ENSG00000180071, ENSG00000204860, ENSG00000229273, GLIDR, FRG1HP, ENSG00000236816, RNA5SP283, LINC01410, AL512625.3, ENSG00000184523, AL512625.2, ADGRF5P1, FAM88B,
LERFS, FRG1JP, FLJ43315, ENSG00000172014, ANKRD20A5P, ZNF658, PABIR1, FXN, ENSG00000285130, TJP2, AL162412.1, SMC5, ENSG00000268364, ABHD17B, C9orf85, ZFAND5, ENSG00000288865, C9orf40, ENSG00000203321, NMRK1, OSTF1, RFK, VPS13A, VPS13A-AS1, CEP78,
ENSG00000289440, PSAT1, FRMD3-AS1, ENSG00000237529, FRMD3, RNU4-15P, IDNK, UBQLN1, UBQLN1-AS1, GKAP1, LOC124900638, KIF27, QNG1, HNRNPK, RMI1, AL353743.2, KIF27P2, NAA35, GOLM1, ISCA1, TUT7, GAS1RR, LINC02872, LOC124900285, DAPK1,
AL772337.2, ENSG00000287750, SPIN1, LOC124902204, MIR4289, AL390791.1, CKS2, SECISBP2, ENSG00000285907, AL162585.1, AL355607.1, AUH, ROR2, ENSG00000290644, IARS1, CENPP, NOL8, ENSG00000229530, ECM2, IPPK, ZNF484, FGD3, SUSD3, CARD19, LOC101927993,
ENSG00000289031, MIRLET7A1HG, MIRLET7A1, ZNF169, LINC02603, ENSG00000286850, AOPEP, AL157936.1, ENSG00000158169, LOC158434, LOC112268039, SLC35D2, AL133477.3, ENSG00000159712, ENSG00000235494, TSTD2, NCBP1, FOXE1, PTCSC2, TRMO, AL499604.1, NANS, TRIM14, CORO2A, TGFBR1,
RN7SL794P, SEC61B, ALG2, ENSG00000271086, NR4A3, STX17, ENSG00000255145, ERP44, INVS, TEX10, MSANTD3, ENSG00000234502, ALDOB, ENSG00000270982, RNF20, PGAP4, SMC2, NIPSNAP3A, NIPSNAP3B, SLC44A1, ENSG00000234323, ZNF462, RAD23B, ENSG00000226825, ELP1,
ABITRAM, CTNNAL1, TMEM245, FRRS1L, EPB41L4B, TXN, RNY4P18, MIR7702, ECPAS, PTGR1, DNAJC25, DNAJC25-GNG10, LRRC37A5P, UGCG, SUSD1, ENSG00000225513, PTBP3, HSDL2, KIAA1958, ENSG00000230185, INIP, SNX30, SNX30-DT, ZFP37, SLC31A2,
CDC26, WDR31, ALAD, POLE3, C9orf43, RGS3, ENSG00000282897, AKNA, AL138895.1, ATP6V1G1, TMEM268, TEX48, TNC, ENSG00000274755, RN7SKP125, MEGF9, FBXW2, B3GALT9, PSMD5, C5, CNTRL, RAB14, DAB2IP, RBM18, MRRF,
PDCL, RC3H2, ZBTB6, ZBTB26, PSMB7, NR6A1, WDR38, RPL35, ARPC5L, ENSG00000289285, GOLGA1, PPP6C, HSPA5, HSPA5-DT, GAPVD1, MAPKAP1, PBX3, ENSG00000229582, LOC101929116, ENSG00000279137, RALGPS1, ANGPTL2, ZNF79, TTC16, PTRH1,
SH2D3C, AL162586.2, CDK9, MIR2861, ENG, ST6GALNAC6, ST6GALNAC6-1, ST6GALNAC4, PIP5KL1, DPM2, SLC25A25, NAIF1, AL360268.1, ENSG00000234771, BBLN, DNM1, CIZ1, MIR3154, TRUB2, COQ4, CERCAM, ODF2, SPTAN1, LOC101929270, ZDHHC12,
ENSG00000223478, ZER1, TBC1D13, ENDOG, LRRC8A, KYAT1, PHYHD1, SH3GLB2, MIGA2, DOLPP1, AL592211.2, CRAT, PTPA, AL161785.2, ENSG00000179082, LOC124900275, NTMT1, C9orf50, ENSG00000234789, TOR1B, TOR1A, C9orf78, USP20, ENSG00000288956, RN7SL665P,
ENSG00000289933, FUBP3, EXOSC2, ABL1, ENSG00000236658, NUP214, RNU6-881P, PLPP7, ENSG00000289000, PRRC2B, POMT1, MED27, BARHL1, GTF3C4, DDX31, TSC1, GTF3C5, LOC105376306, RALGDS, GBGT1, ENSG00000285245, SURF6, SURF4, STKLD1, REXO4,
CACFD1, SLC2A6, ADAMTSL2, DBH, SARDH, BRD3OS, WDR5, ENSG00000273249, RNU6ATAC, AL669970.2, LINC02907, PPP1R26, MRPS2, PIERCE1, CAMSAP1, ENSG00000238058, LINC02846, TMEM250, QSOX2, CCDC187, GPSM1, DKFZP434A062, CARD9, ENSG00000289701, NOTCH1,
NALT1, MIR4674, MIR126, AGPAT2, DIPK1B, SNHG7, SNORA17A, SNORA17B, ENSG00000281808, ENSG00000204003, LCN6, CCDC183, ENSG00000272679, AJM1, PHPT1, TRAF2, MIR4479, LCNL1, LINC02908, FUT7, NPDC1, SAPCD2, UAP1L1, MAN1B1, MAN1B1-DT,
DPP7, GRIN1, TPRN, RNF208, TUBB4B, MRPL41, DPH7, CACNA1B, PLCXD1, SLC25A6, ENSG00000169093, ARSF, STS, PUDP, MIR4767, PNPLA4, ENSG00000285679, WWC3, MSL3, TCEANC, GEMIN8, PIR, CTPS2, SYAP1, TXLNG,
REPS2, CDKL5, PPEF1, PPEF1-AS1, ENSG00000286724, RPS6KA3, CNKSR2, LOC124905258, MBTPS2, ACOT9, CXorf58, APOO, EIF2S3, PDK3, PCYT1B, POLA1, TAB3, DMD, LINC03053, BCOR, ATP6AP2, MED14, ENSG00000234636, USP9X, ENSG00000223714,
DDX3X, ENSG00000233033, RN7SL144P, CASK, MAOA, KRABD4, ZNF674-AS1, ZNF674, SLC9A7, RP2, NDUFB11, RBM10, UBA1, ZNF41, ENSG00000196741, ARAF, ENSG00000289890, ELK1, UXT, UXT-AS1, ZNF81, PORCN, PORCN-DT, EBP, ENSG00000286268,
TBC1D25, WDR13, SUV39H1, PIM2, OTUD5, RNU6-722P, ENSG00000288908, KCND1, GRIPAP1, CCDC120, PRAF2, GPKOW, ENSG00000289245, MAGIX, PLP2, SYP, CLCN5, NUDT11, MAGED1, FAM156A, KDM5C, SMC1A, RIBC1, HUWE1, WNK3,
MAGED2, ENSG00000275387, APEX2, VCF2, NBDY, SPIN4, LINC01278, AMER1, AL356317.2, ZC4H2, ZC3H12B, EDA2R, OPHN1, YIPF6, ENSG00000289038, EFNB1, EDA, KIF4A, PDZD11, DLG3, ZMYM3, NONO, TAF1, OGT, NHSL2,
RTL5, PIN4, RPS4X, HDAC8, ENSG00000285547, PHKA1, XIST, ENSG00000278039, SLC16A2, UPRT, ABCB7, ZDHHC15, ATRX, COX7B, HDX, APOOL, ZNF711, SATL1, CHM, DIAPH2, CSTF2, ARL13A, TRMT2B, TMEM35A, CENPI,
BTK, RPL36A, RPL36A-HNRNPH2, GLA, HNRNPH2, ZMAT1, TMSB15A, ENSG00000223546, BEX1, Z69733.1, MORF4L2, ENSG00000231154, RAB9B, ENSG00000288597, FAM199X, PSMD10, ATG4A, ENSG00000289870, PAK3, DCX, ALG13, ENSG00000220541, DANT2, KLHL13, WDR44,
LINC01285, UBE2A, RPL39, LOC107985694, UPF3B, RNF113A, NDUFA1, TMEM255A, CUL4B, ENSG00000287776, XIAP, RAB33A, ZNF280C, ENSG00000274775, ENSG00000290740, ENOX2, ENSG00000228089, FRMD7, MBNL3, RNU6-98P, PHF6, PABIR3, PABIR2, MOSPD1, RTL8B,
RTL8A, ZNF75D, ZNF449, INTS6L, INTS6L-AS1, SLC9A6, FHL1, RBMX, ENSG00000291054, MTMR1, CD99L2, HMGB3, VMA21, AF274853.1, ZNF185, TREX2, HAUS7, ENSG00000232725, IDH3G, SSR4, ARHGAP4, HCFC1, TMEM187, RPL10, AC245140.2,
TAFAZZIN, ATP6AP1, ATP6AP1-DT, LAGE3, G6PD, IKBKG, GAB3, DKC1, MPP1, FUNDC2, VBP1, SPRY3, TMLHE, VAMP7
